Organism: Homo sapiens
Source: DSigDB
Evidence: PubChem bioassay activity

Targets (2):
- AHR (aryl hydrocarbon receptor): AhR Potency (uM) 13.6854 uM
- ESR1 (estrogen receptor 1): Potency 27.306 uM

Compound: 2104-64-5
